Organism: Drosophila melanogaster
Source: Alliance of Genome Resources disease annotations
Evidence codes: IEA electronic annotation

Associated genes (4):
- CG7408 (uncharacterized protein): implicated via orthology, IEA based on ARSB (Hsa), Arsb (Rno); IEA based on ARSB (Hsa), Arsb (Mmu), Arsb (Rno)
- CG32191 (uncharacterized protein): implicated via orthology, IEA based on ARSB (Hsa), Arsb (Mmu), Arsb (Rno); IEA based on ARSB (Hsa), Arsb (Rno)
- stl (stall): marker via orthology, IEA based on Adamts5 (Rno)
- CG7402 (uncharacterized protein): implicated via orthology, IEA based on ARSB (Hsa), Arsb (Mmu), Arsb (Rno); IEA based on ARSB (Hsa), Arsb (Rno)

Disease: mucopolysaccharidosis VI
A mucopolysaccharidosis characterized by a deficiency of the lysosomal enzyme N-acetylgalactosamine 4-sulfatase.
Identifier: DOID:12800
Synonyms: ARSB deficiencies; ARSB deficiency; arylsulfatase B deficiencies; Arylsulfatase B Deficiency; deficiency of N-acetylgalactosamine-4-sulfatase; Maroteaux Lamy Syndrome
Parent terms: is a mucopolysaccharidosis
